# metalloendopeptidase inhibitor activity

Organism: Drosophila melanogaster
Source: Gene Ontology annotations
Aspect: molecular function
Evidence codes: IBA biological aspect of ancestor; IDA direct assay; IEA electronic annotation; ISS sequence or structural similarity

Binds to and stops, prevents or reduces the activity of metalloendopeptidases, enzymes that catalyze the hydrolysis of nonterminal peptide bonds in a polypeptide chain and contain a chelated metal ion at their active sites which is essential to their catalytic activity.

Genes annotated directly (6):
- Reck (Reversion-inducing-cysteine-rich protein with kazal motifs): enables, IEA
- Tep1 (Thioester-containing protein 1): enables, ISS
- Tep2 (Thioester-containing protein 2): enables, IDA (has input UniProtKB:P23694) PMID:41564131
- Tep3 (Thioester-containing protein 3): enables, ISS
- Tep4 (Thioester-containing protein 4): enables, IDA (has input UniProtKB:P23694) PMID:41564131
- Timp (Tissue inhibitor of metalloproteases): enables, IDA PMID:14567681; IEA; IBA; ISS PMID:10198170

Identifier: GO:0008191
Parent terms: is a endopeptidase inhibitor activity
